# cysteine-type endopeptidase inhibitor activity

Organism: Sus scrofa
Source: Gene Ontology annotations
Aspect: molecular function
Evidence codes: IBA biological aspect of ancestor; IEA electronic annotation

Binds to and stops, prevents or reduces the activity of a cysteine-type endopeptidase.

Genes annotated directly (3):
- PTTG1 (PTTG1 regulator of sister chromatid separation, securin): enables, IBA; IEA
- LOC100736951 (15 kDa protein B): enables, IBA
- CSN2 (casein beta): enables, IBA; IEA

Genes annotated directly: enables, IEA (18):
CST8, CST3, AHSG, LOC100516119, HRG, CST6, LOC100516302, ARRB1, BIRC6, P80736, CST11, CSTL1, SNCA, SPOCK1, XIAP, SERPINB13, FETUB, LOC100515765

Genes annotated directly: enables, IEA; IBA (8):
CST7, CSTA, CSTB, KNG1, LOC396866, LOC396867, P35479, Q28986

Further genes annotated to more specific terms (1):
CAST

Identifier: GO:0004869
Parent terms: is a endopeptidase inhibitor activity
Child terms with annotated genes: calcium-dependent cysteine-type endopeptidase inhibitor activity (1)
